Organism: Mus musculus
Source: CellMarker 2.0
Tissue: Embryos
Condition: normal

Marker genes (2):
- Pdgfrb (platelet derived growth factor receptor, beta polypeptide): experiment (PMID 35021856)
- Abcc9 (ATP-binding cassette, sub-family C member 9): experiment (PMID 35021856)

Cell type: Pericyte, Embryos
Cell Ontology: CL:0000669
Papers: Single-Cell Transcriptome Analysis Reveals Embryonic Endothelial Heterogeneity at Spatiotemporal Level and Multifunctions of MicroRNA-126 in Mice. Arteriosclerosis, thrombosis, and vascular biology 2022 (PMID 35021856)
